regulation of potassium ion transmembrane transport
Danio rerio, Gene Ontology annotations

Any process that modulates the frequency, rate or extent of potassium ion transmembrane transport.

Identifier: GO:1901379
Synonyms: regulation of potassium ion membrane transport
Parent terms: is a regulation of potassium ion transport; is a regulation of monoatomic cation transmembrane transport
Regulates: regulates potassium ion transmembrane transport
Child terms with annotated genes: positive regulation of potassium ion transmembrane transport (2); regulation of potassium ion import (2)
Aspect: biological process
Evidence codes: IBA biological aspect of ancestor; IEA electronic annotation

Genes annotated directly (1):
- si:dkey-43k4.5 (si:dkey-43k4.5): involved in, IEA

Genes annotated directly: involved in, IBA (7):
- kcnip2 (potassium voltage-gated channel interacting protein 2)
- kcnip1b (potassium voltage-gated channel interacting protein 1b)
- kcnab2b (potassium voltage-gated channel subfamily A regulatory beta subunit 2b)
- kcnip4b (potassium voltage-gated channel interacting protein 4b)
- dpp6b (dipeptidyl peptidase like 6b)
- dpp6a (dipeptidyl peptidase like 6a)
- kcnip3a (potassium voltage-gated channel interacting protein 3a)

Further genes annotated to more specific terms (2):
- wnk3 (WNK lysine deficient protein kinase 3)
- wnk4a (WNK lysine deficient protein kinase 4a)
